Organism: Homo sapiens
Source: DisGeNET, curated associations
Class: Disease or Syndrome

Associated genes (5):
- ACTN1 (actinin alpha 1): score 0.48; GENOMICS_ENGLAND; 0 papers
- SLC35A1 (solute carrier family 35 member A1): score 0.40; GENOMICS_ENGLAND; 1 papers
- FLNA (filamin A): score 0.35; GENOMICS_ENGLAND; 1 papers
- TPM4 (tropomyosin 4): score 0.31; GENOMICS_ENGLAND; 1 papers
- TRPM7 (transient receptor potential cation channel subfamily M member 7): score 0.31; GENOMICS_ENGLAND; 1 papers

Disease: Macrothrombocytopenia
UMLS: C2751260
